large ribosomal subunit
Homo sapiens, Gene Ontology annotations

The larger of the two subunits of a ribosome. Two sites on the ribosomal large subunit are involved in translation, namely the aminoacyl site (A site) and peptidyl site (P site).

Identifier: GO:0015934
Synonyms: ribosomal large subunit
Parent terms: is a ribosomal subunit
Child terms with annotated genes: organellar large ribosomal subunit (52); cytosolic large ribosomal subunit (58)
Aspect: cellular component
Evidence codes: IBA biological aspect of ancestor; IEA electronic annotation; ISS sequence or structural similarity; TAS traceable author statement

Genes annotated directly (3):
- MRPL20 (mitochondrial ribosomal protein L20): part of, IBA
- RBM3 (RNA binding motif protein 3): colocalizes with, ISS
- RPL13A (ribosomal protein L13a): part of, TAS PMID:10580157; IEA

Genes annotated directly: part of, IEA (12):
MRPL1 MRPL15 MRPL22 MRPL30 MRPL32 NPM1 RPL10A RPL17 RPL26 RPL26L1 RPL27A RPL8

Further genes annotated to more specific terms (97):
MRPL48, RPL13, RPL7L1, RPL41, MRPL36, RPL29, RPLP1, RPLP0P6, MRPL21, ZCCHC17, MRPL4, RPL39, MRPL35, RPL36AL, UBA52, MRPL40, MRPL41, MRPL52, MRPL18, MRPL46, MRPL51, MRPL10, RPLP2, MRPL13, MRPL3,
MRPL42, MRPL33, MRPL58, MRPL57, MRPL16, RPL15, MRPL11, RPL35, MRPL19, RPL18A, GADD45GIP1, MRPS30, RPL37AP8, RPL7A, MRPL14, RPL10L, RPL19, RPL22, RPL36, MRPL55, MRPL17, MRPL45, RPL23, RPL21, RPL3L,
RPLP0, MRPL49, RPL27, RPL34, RPL39P5, MRPL2, MRPL12, RPL24, RPL7, MRPS18A, RPL35A, MRPL9, RPL11, MRPL44, RPL38, RPL12, RPL32, RPL36A, MRPL23, MRPL37, MRPL43, MRPL28, MRPL34, RPL14, RPL23A,
RPL4, MRPL38, RPL6, TIFAB, MRPL24, RPL30, MRPL39, RPL10, MRPL50, RPL28, RPL9, MRPL54, RPL18, RPL31, MRPL27, MRPL47, MRPL53, RPL37A, RPL5, RPL37, RPL3, RPL39L
